Set: PTK6
Species: Homo sapiens
Database: Harmonizome dataset PhosphoSitePlus Substrates of Kinases
Description: protein tyrosine kinase 6. The protein encoded by this gene is a cytoplasmic nonreceptor protein kinase which may function as an intracellular signal transducer in epithelial tissues. Overexpression of this gene in mammary epithelial cells leads to sensitization of the cells to epidermal growth factor and results in a partially transformed phenotype. Expression of this gene has been detected at low levels in some breast tumors but not in normal breast tissue. The encoded protein has been shown to undergo autophosphorylation. Alternative splicing results in multiple transcript variants. [provided by RefSeq, Jan 2012] (NCBI Entrez Gene Database, 5753)
Link: http://www.ncbi.nlm.nih.gov/gene/5753
Set type: kinase
Association: substrate-kinase associations from low-throughput or high-throughput phosphoproteomics data
Measurement: association by data aggregation

Genes (10):
- AKT1 (AKT serine/threonine kinase 1)
- ARAP1 (ArfGAP with RhoGAP domain, ankyrin repeat and PH domain 1)
- ARHGAP5 (Rho GTPase activating protein 5)
- BCAR1 (BCAR1 scaffold protein, Cas family member)
- CTNNB1 (catenin beta 1)
- KHDRBS1 (KH RNA binding domain containing, signal transduction associated 1)
- PTK6 (protein tyrosine kinase 6)
- PXN (paxillin)
- STAP2 (signal transducing adaptor family member 2)
- STAT5B (signal transducer and activator of transcription 5B)
